# endochondral ossification

Organism: Canis lupus familiaris
Source: Gene Ontology annotations
Aspect: biological process
Evidence codes: IEA electronic annotation

Replacement ossification wherein bone tissue replaces cartilage.

Genes annotated directly: involved in, IEA (7):
- BMP4 (bone morphogenetic protein 4)
- COL13A1 (collagen type XIII alpha 1 chain)
- DLX5 (distal-less homeobox 5)
- INPPL1 (inositol polyphosphate phosphatase like 1)
- MMP13 (matrix metallopeptidase 13)
- NPR2 (natriuretic peptide receptor 2)
- TMEM119 (transmembrane protein 119)

Identifier: GO:0001958
Parent terms: is a replacement ossification; part of endochondral bone morphogenesis
